FGF9
Homo sapiens, miEAA, NPInter mature

microRNAs (36):
hsa-miR-16-1-3p, hsa-miR-877-3p, hsa-miR-767-3p, hsa-miR-195-3p, hsa-miR-532-3p, hsa-miR-15a-3p, hsa-miR-433-3p, hsa-miR-548x-3p, hsa-miR-1236-3p, hsa-miR-32-3p, hsa-miR-663b, hsa-miR-423-3p, hsa-miR-4279, hsa-miR-4293, hsa-miR-197-3p, hsa-miR-545-3p, hsa-miR-152-3p, hsa-miR-3148, hsa-miR-323a-3p, hsa-miR-3157-5p, hsa-miR-1283, hsa-miR-942-5p, hsa-miR-5688, hsa-miR-665, hsa-miR-34a-3p,
hsa-miR-551b-3p, hsa-miR-495-3p, hsa-miR-15b-3p, hsa-miR-194-3p, hsa-miR-183-3p, hsa-miR-412-3p, hsa-miR-497-3p, hsa-miR-374b-3p, hsa-miR-367-3p, hsa-miR-6838-5p, hsa-miR-424-3p
